# Mitochondrial trifunctional protein deficiency ORPHA:746

Organism: Homo sapiens
Source: Enrichr library Orphanet Augmented 2021
Set type: genes associated with a disease
Resource: http://www.orphadata.org/

Genes (100):
- TMED10 (transmembrane p24 trafficking protein 10)
- TMEM14C (transmembrane protein 14C)
- COPZ1 (coat protein complex I subunit zeta 1)
- MMUT (methylmalonyl-CoA mutase)
- ACADVL (acyl-CoA dehydrogenase very long chain)
- PDHA1 (pyruvate dehydrogenase E1 subunit alpha 1)
- MRPL40 (mitochondrial ribosomal protein L40)
- QARS
- UQCRFS1 (ubiquinol-cytochrome c reductase, Rieske iron-sulfur polypeptide 1)
- HADHB (hydroxyacyl-CoA dehydrogenase trifunctional multienzyme complex subunit beta)
- ESD (esterase D)
- HSDL2 (hydroxysteroid dehydrogenase like 2)
- PRDX3 (peroxiredoxin 3)
- LTAP1 (lipid transport auxiliary protein 1)
- NDUFB3 (NADH:ubiquinone oxidoreductase subunit B3)
- MRPS35 (mitochondrial ribosomal protein S35)
- NDUFA12 (NADH:ubiquinone oxidoreductase subunit A12)
- ATP5PF (ATP synthase peripheral stalk subunit F6)
- SCP2 (sterol carrier protein 2)
- HIBADH (3-hydroxyisobutyrate dehydrogenase)
- NDUFV2 (NADH:ubiquinone oxidoreductase core subunit V2)
- PSMC2 (proteasome 26S subunit, ATPase 2)
- GNPAT (glyceronephosphate O-acyltransferase)
- ACY1 (aminoacylase 1)
- VDAC2 (voltage dependent anion channel 2)
- PHYH (phytanoyl-CoA 2-hydroxylase)
- TUFM (Tu translation elongation factor, mitochondrial)
- POLDIP2 (DNA polymerase delta interacting protein 2)
- COX6B1 (cytochrome c oxidase subunit 6B1)
- MMADHC (metabolism of cobalamin associated D)
- FH (fumarate hydratase)
- HMGCL (3-hydroxy-3-methylglutaryl-CoA lyase)
- UQCRC2 (ubiquinol-cytochrome c reductase core protein 2)
- ATP5PO (ATP synthase peripheral stalk subunit OSCP)
- MRPS18B (mitochondrial ribosomal protein S18B)
- EIF3I (eukaryotic translation initiation factor 3 subunit I)
- EIF3K (eukaryotic translation initiation factor 3 subunit K)
- MRPL24 (mitochondrial ribosomal protein L24)
- GHITM (growth hormone inducible transmembrane protein)
- NDUFB5 (NADH:ubiquinone oxidoreductase subunit B5)
- ALDH9A1 (aldehyde dehydrogenase 9 family member A1)
- HAX1 (HCLS1 associated protein X-1)
- DHRS4 (dehydrogenase/reductase 4)
- ADH5 (alcohol dehydrogenase 5 (class III), chi polypeptide)
- COQ5 (coenzyme Q5, methyltransferase)
- SMIM30 (small integral membrane protein 30)
- DAD1 (defender against cell death 1)
- CNBP (CCHC-type zinc finger nucleic acid binding protein)
- ECHS1 (enoyl-CoA hydratase, short chain 1)
- HADH (hydroxyacyl-CoA dehydrogenase)
- PSMB1 (proteasome 20S subunit beta 1)
- ATP5PB (ATP synthase peripheral stalk-membrane subunit b)
- NDUFA1 (NADH:ubiquinone oxidoreductase subunit A1)
- UQCRQ (ubiquinol-cytochrome c reductase complex III subunit VII)
- SUCLG2 (succinate-CoA ligase GDP-forming subunit beta)
- PEX19 (peroxisomal biogenesis factor 19)
- ATP5F1B (ATP synthase F1 subunit beta)
- PRADC1 (protease associated domain containing 1)
- IARS2 (isoleucyl-tRNA synthetase 2, mitochondrial)
- SUCLG1 (succinate-CoA ligase GDP/ADP-forming subunit alpha)
- TIMMDC1 (translocase of inner mitochondrial membrane domain containing 1)
- NDUFB4 (NADH:ubiquinone oxidoreductase subunit B4)
- COX4I1 (cytochrome c oxidase subunit 4I1)
- ACAA2 (acetyl-CoA acyltransferase 2)
- ETFA (electron transfer flavoprotein subunit alpha)
- DDOST (dolichyl-diphosphooligosaccharide--protein glycosyltransferase non-catalytic subunit)
- ECH1 (enoyl-CoA hydratase 1)
- SDHD (succinate dehydrogenase complex subunit D)
- NDUFAB1 (NADH:ubiquinone oxidoreductase subunit AB1)
- TMX2 (thioredoxin related transmembrane protein 2)
- ACADM (acyl-CoA dehydrogenase medium chain)
- ATP5MC3 (ATP synthase membrane subunit c locus 3)
- ANXA7 (annexin A7)
- SLC25A20 (solute carrier family 25 member 20)
- NDUFS3 (NADH:ubiquinone oxidoreductase core subunit S3)
- SDHB (succinate dehydrogenase complex iron sulfur subunit B)
- ATRAID (all-trans retinoic acid induced differentiation factor)
- SAMM50 (SAMM50 sorting and assembly machinery component)
- UQCRC1 (ubiquinol-cytochrome c reductase core protein 1)
- NDUFA8 (NADH:ubiquinone oxidoreductase subunit A8)
- DLD (dihydrolipoamide dehydrogenase)
- MDH1 (malate dehydrogenase 1)
- KARS1 (lysyl-tRNA synthetase 1)
- NDUFS4 (NADH:ubiquinone oxidoreductase subunit S4)
- ACO2 (aconitase 2)
- PSMA1 (proteasome 20S subunit alpha 1)
- NDUFB9 (NADH:ubiquinone oxidoreductase subunit B9)
- ATP5F1C (ATP synthase F1 subunit gamma)
- COQ9 (coenzyme Q9)
- RTCB (RNA 2',3'-cyclic phosphate and 5'-OH ligase)
- SYPL1 (synaptophysin like 1)
- HADHA (hydroxyacyl-CoA dehydrogenase trifunctional multienzyme complex subunit alpha)
- MTCH2 (mitochondrial carrier 2)
- VDAC3 (voltage dependent anion channel 3)
- NDUFS2 (NADH:ubiquinone oxidoreductase core subunit S2)
- DECR1 (2,4-dienoyl-CoA reductase 1)
- ACAT1 (acetyl-CoA acetyltransferase 1)
- IMMT (inner membrane mitochondrial protein)
- MDH2 (malate dehydrogenase 2)
- MRPL15 (mitochondrial ribosomal protein L15)
